Relations of Homo sapiens HYI in curated interaction databases, through Pathway Commons

HYI interacts with ACY1 (BioGRID) [PMID 26344197]; CCDC14 (IntAct/BioGRID) [PMID 26496610]; CCDC24 (BioGRID) [PMID 32296183]; CTBP1 (BioGRID) [PMID 26344197]; DDAH2 (BioGRID) [PMID 33961781]; FAM222B (BioGRID) [PMID 32296183]; GGT7 (BioGRID) [PMID 33961781]; GPANK1 (BioGRID) [PMID 32296183]; HNRNPH1 (BioGRID) [PMID 26760575]; HSPA9 (BioGRID) [PMID 26344197]; INCA1 (BioGRID) [PMID 32296183]; KRT3 (BioGRID) [PMID 32296183]; MAPRE1 (IntAct/BioGRID) [PMID 26496610]; PATZ1 (BioGRID) [PMID 32296183]; PDXK (BioGRID) [PMID 26344197]; PITX1 (BioGRID) [PMID 32296183]; POGZ (BioGRID) [PMID 32296183]; SCLY (BioGRID) [PMID 26344197]; SHBG (BioGRID) [PMID 15862967]; SRSF11 (IntAct/BioGRID) [PMID 25416956, 32296183]; TEX11 (IntAct/BioGRID/HPRD) [PMID 16189514, 25416956]; TFAP2A (IntAct) [PMID 24835590]; TLX3 (BioGRID) [PMID 32296183]; TTC5 (BioGRID) [PMID 26344197]; USHBP1 (BioGRID) [PMID 32296183].
HYI interacts with VPS37C (BioGRID) [PMID 32296183].